Organism: Drosophila melanogaster
Source: Alliance of Genome Resources disease annotations
Evidence codes: IEA electronic annotation

Associated genes (1):
- eys (eyes shut): implicated via orthology, IEA based on EYS (Hsa)

Disease: retinitis pigmentosa 25
A retinitis pigmentosa that has material basis in mutation in the EYS gene on chromosome 6q12.
Identifier: DOID:0110384
Synonyms: EYS-RELATED CONDITION; EYS-RELATED DISORDERS; retinitis pigmentosa type 25; RP25
Parent terms: is a autosomal recessive disease; is a retinitis pigmentosa
